# mmu-miR-3970

Organism: Mus musculus
Source: Enrichr library TargetScan microRNA 2017
Set type: predicted targets of a microRNA
Resource: http://www.targetscan.org/

Genes (1265):
Aadacl3, Aak1, Abca9, Dcc, Abcc9, Abcd1, Abce1, Acan, Acap3, Acat1, Ace, Acin1, Ccr9, Ackr4, Acot13, Acp3, Acsl6, Actc1, Acvr1b, Acvr1c, Adamts17, Adamts4, Adamts9, Adamtsl3, Adarb2,
Adat2, Adck5, Adcy1, Adcy5, Adgra2, Adra2a, ADSS, Afdn, Agfg2, Ago1, Ahcyl1, Aif1l, Aim2, Ajuba, Ak3, Akap13, Akap6, Aktip, Alb, Aldh5a1, Aldh7a1, Alg9, Als2cl, Amdhd1, Amer1,
Amigo3, Ammecr1, Ammecr1l, Anapc15, Angptl4, Ank, Ankfy1, Ankrd12, Ankrd22, Ankrd33b, Anp32b, Antxr1, Antxr2, Ap1g1, Ap2a2, Aplp2, Apoa5, Aqp7, Arb2a, Arfip1, Arhgap18, Arhgap26, Arhgap29, Arhgap32, Arhgap44,
Arhgef12, Arhgef15, Arhgef4, Arhgef6, Ark2c, Arl10, Armc2, Armc5, ARPC4-TTLL3, Arpp19, Arrb1, Ascl1, Bnc1, Astn1, Asxl1, Atad2b, Atf7, Atg4b, Atg7, Atp1b4, Atp2b4, Atp5if1, Atp6v1a, Atp6v1d, Atp9a,
Atrn, Atrx, Atxn1, Atxn7l3b, B3galnt2, B3gnt2, B3gnt4, B4galt1, Bace1, Bahcc1, Bak1, Bbof1, Bcap29, Bcl11a, Bcl11b, Bcl2l11, Bcl9, Bcorl1, Bfar, Bgn, Bin3, Blk, Bnc2, Bnip3l, Bpnt2,
Brinp2, Brms1l, Brsk2, Bsn, Bspry, Btbd7, C10ORF105, C11ORF52, C15ORF41, C16ORF52, C16ORF72, C17ORF50, C17ORF78, C18ORF63, C1galt1, C1ORF141, C1ORF185, C1ORF21, C2ORF69, C4ORF19, C5ORF63, C8ORF37, C8ORF44-SGK3, C8ORF46, C9ORF43,
Ca10, Ca5b, Ca6, Cab39l, Cables1, Cabp4, Cacna1c, Cacna1e, Cacng2, Cadm2, Calcrl, Calml4, Cand1, CAPN14, Carnmt1, Casp2, Cav1, Cbx5, Cc2d1b, Ccdc12, Ccdc14, Ccdc141, Ccdc148, Ccdc3, Ccdc51,
Ccdc69, Ccdc85a, Ccdc85c, Ccl11, Ccl7, Ccn4, Ccnd1, Ccne2, Ccng1, Ccser1, Ccz1, CCZ1B, Cd209a, Cd22, Cd34, Cd59a, Cd6, Cd80, Cdc14b, Cdc50a, Cdh12, Cdhr1, Cdk13, Cdk5r1, Cdk6,
Cdkl2, Cdkn2aip, Cdon, Ceacam19, Celf2, Cemip, Cep44, Cers5, Cfap97, Chic1, Chml, Chmp5, Chrna4, Chrna9, Chst3, Chtop, Ckap2l, Clasp1, Clock, Cmbl, Cmtm4, Cnih2, Cnnm1, Cntd1, Col11a1,
Col1a2, Col26a1, Col4a2, Col4a5, Cpa3, Cpeb3, Cpeb4, Cps1, Cptp, Creb1, Crebzf, Crkl, Crocc, Crtap, Csgalnact1, Csrnp3, Cstf1, Ctnna3, Ctnnbip1, Ctso, Cul5, Cxadr, Cxcr5, Cyb5d1, Cyld,
CYP4A11, Cyp51, Cys1, Cyth3, Daam2, Dag1, Dbndd1, DCAF16, Dcbld2, Dcdc5, Dcun1d5, Dcx, Ddah1, Ddc, Ddx3y, Def8, Dennd1a, Dgcr8, Cit, Dhx33, Dis3, Disc1, Dlc1, Dlg2, Dlg3,
Dlgap1, Dlx3, Dmac1, Dmrt3, Dnajb7, Dnajb8, Dnajb9, Dnali1, Dner, Dnm1l, Dock5, Dock8, Dok6, Dpf3, Dph6, Dpm2, Dpp9, Dpyd, Dpysl3, Dqx1, Dsel, Dsg4, Dstyk, Dtx3l, Dtx4,
Duox1, Dusp7, Dynap, Eaf1, Ece1, Eda, Eda2r, Ednrb, Efhc2, Eif2ak1, Eif3j1, Elfn2, Elk4, Elmo3, Elovl7, Emc1, Eml1, Emp1, Entpd1, Entpd4, Entrep2, Epb41l1, Epb41l4a, Epb41l5, Epm2a,
Eps8l2, Erbin, Erc1, Erc2, Ermn, Esrrg, Esyt2, Etnk1, Etv5, Etv6, Eva1a, Exoc5, F9, Faf2, Fam110b, Fam114a1, Fam124a, Fam171b, Fam199x, Fam222a, Fam53a, Fam76a, Fam78a, Fam81a, Fam89a,
Fancf, Faxc, Fbrsl1, Fbxl2, Fbxo28, Fbxo41, Fbxo6, Fbxw7, Fchsd2, Fcrl1, Fgf1, Fgf15, Fgfr1, Fgfr1op2, Fgfr4, Fgfrl1, Fkbp4, Flg2, Fmod, Fosb, Foxg1, Foxj3, Foxo3, Foxp3, Frat1,
Frem1, Fscn3, Fstl1, Fstl5, Fundc1, Fzd1, Fzd4, Gab2, Gabbr2, Gabra5, Gabrg2, Gad2, Gal3st4, Galnt15, Gas7, Gata2, Gatm, Gcsam, Gdap2, Rgs16, Gdnf, Ggps1, Gid4, Gja1, Gjb3,
Gk5, Glg1, Glmp, Glo1, Glra2, Gls, Gltp, Glul, Glyat, Gmip, Gna12, Gnao1, Gnat1, Gng12, Gngt2, Gnrhr, Gorab, Gpat4, Gpc6, Gpd1l, Gpn3, Gpr107, Gpr137c, Gpr158, Gpr180,
Gpr20, Gpr55, Gpr84, Gprin3, Grhl3, Gria4, Grik3, Grm4, Gspt2, Gstt2, GSTT2B, Gtf3c3, Guf1, Hapln1, Hars1, Has2, Hbs1l, Hcn4, Hdac8, Hdx, Heatr1, Hectd2, Hepacam, Hexim2, Hhip,
Hif1an, HLA-DOA, Hnrnpa3, Hnrnpul2, Hook1, Hopx, Hoxa1, Hoxa4, Hoxb13, Hoxc13, Hoxd10, Hs6st1, Hs6st3, Hsf1, Hsf2bp, Hsp90aa1, Hspa12a, Hspd1, Htt, Hunk, Dap, Ice2, Ier2, Ifna6, IFNW1,
Ift57, Ift70b, Igdcc4, Igf1, Igf2, Iglon5, Il33, Il5, Il6st, Il7, Ildr2, Ing5, Ino80d, Inpp4b, Insm2, Ipcef1, Ipo5, Iqck, Irag1, Irf6, Irs1, Isca2, Itga2, Itga6, Itgb3,
Itgb8, Itih5, Itk, Itsn1, Iyd, Jam2, Kank4, Katnal1, Katnip, Kbtbd8, Kcmf1, Kcnc1, Kcnh1, Kcnj10, Kcnj13, Kcnj2, Kcnk10, Kcnn3, Kcnq3, Kcnt2, Kdg4, Kdm5a, Kdm6a, KIAA1522, Kif11,
Kif24, Kif26a, Kitl, Klf3, Klhdc1, Klk4, Kmt2d, Kmt5b, Kpna3, Krt15, KRTAP2-2, Krtap7-1, Ksr1, Kyat3, Kynu, L3mbtl3, Lama4, Lamc1, Lamp5, Laptm4b, Larp1b, Las1l, Lats1, Lce6a, Lcmt2,
Lcor, Lefty1, Lgalsl, Lgi2, Lhfpl6, Lima1, Lims2, Lin54, Lin7c, Lman1, Lmbrd2, Lmo4, Lmod1, Lmx1b, Lnx2, Lox, Lpp, Lrit3, Lrrc15, Lrrc20, Lrrc49, Lrrc58, Lrrc59, Lrrc61, Lrrc8c,
Lyar, Lynx1, Lypd5, Lypla1, Lysmd1, Lysmd3, Lzts3, Macf1, Macroh2a1, Mafg, Mafk, Man1a, Man1a2, Man2a2, Maob, Map3k12, Map9, Mapre1, Mapre2, Matn1, Mbd5, Mblac1, Mbnl3, Mboat7, Mcc,
Mcm6, Meak7, Mecp2, Med12l, Med14, Med29, Megf9, Meltf, Mesd, Met, Mettl8, Mex3c, Mga, Mib1, Micall1, Mid1, Mllt3, Mlst8, Mlxip, Mmab, Mmp12, Mn1, Mob3b, Mocs1, Mon1b,
Morn1, Mpc2, Mpeg1, Mpp7, Mprip, Mr1, Mrpl12, Mrtfb, Ms4a4a, Msantd2, Msn, Mtf1, Mtfr1l, Mtmr10, Mtmr11, Mtmr6, Mtmr7, Mtmr9, Mtpn, Mturn, Mtus2, Mtx3, Muc6, Mybl1, Myl4,
Mylk4, Myo1c, Myo1h, Myo6, Mysm1, Naa16, Naaladl2, Nadk, Nagpa, NAT6, Natd1, Nav1, Ncald, Ncam1, Ncam2, Ncan, Nccrp1, Ncoa1, Ncs1, Ndor1, Ndrg1, Ndufaf5, Ndufc2, Necab2, Nexmif,
Nf1, Nherf2, Nhlh2, Nid1, Nin, Nipa1, Nipal2, Nipal4, Nkd1, Nkiras2, Nkx2-3, Nkx3-1, Nme3, Nme4, Nmur1, Nodal, Myc, Nol4, Nova1, Npat, Npm3, Nprl3, Nptx1, Nr2c1, Nr2c2,
Nr2f2, Nr4a3, Nrk, Nsd1, Nsfl1c, Nsun4, Nt5dc1, Ntng1, Nubpl, Nucks1, Nudt17, Nufip2, Nup58, Nxf1, Oaf, Olfm3, Onecut2, Ophn1, Opn5, Orc4, Osmr, Ostm1, Otc, Otub2, Otud7b,
Otulinl, P2rx6, P2RY11, Pabir3, Pacsin1, Pagr1a, Pank1, Pard6g, Parm1, Parp8, Pax6, Pax8, Pbx1, Pbx2, Pcdh11x, PCDH11Y, Pcdh15, Pcdh17, Pcdh8, Pcdha1, Pcdha10, Pcdha11, Pcdha12, Pcdha2, Pcdha3,
Pcdha4, Pcdha5, Pcdha6, Pcdha7, Pcdha8, Pcdha9, Pcdhac1, Pcdhac2, Pcnp, Pde10a, Pde11a, Pde4b, Pde6a, Pde6g, Pde7b, Pdgfc, Pdk3, Pdlim2, Pdpr, Pdx1, Pdyn, Pea15a, Peak1, Peg3, Pfas,
Pfkfb2, Pgd, Pgk1, Pgm3, Pgr, Phf20, Phf21a, Phf24, Phka1, Phkg2, Pianp, Pid1, Piezo2, Pigz, Pik3r4, Pim3, Pip5k1b, Pirt, Pkd1l2, Pkn2, Plagl2, Plcd4, Plekha2, Plekha7, Plekhm1,
Plod3, Plp1, Plpp6, Plxna2, Pnpt1, Polg, Polr2a, Pot1a, Pou2f1, Pou2f2, PPAN-P2RY11, Ppargc1b, Ppip5k2, Ppm1l, Ppp1r15b, Ppp2r5d, Ppp4r3b, Ppp6r3, Ppy, Prdx1, Prelp, Mbp, Prkab2, Prkag2, Prkca,
Prkch, Prkn, Prlr, Prom1, Pros1, Prpf40a, Prrg4, Cap1, Pskh1, Psmd7, Pstpip2, Ptafr, Ptar1, Ptchd4, Pter, Ptgdr2, Ptger3, Ptger4, Ptp4a1, Ptpdc1, Ptpn20, Ptpn3, Ptpre, Ptprt, Pwwp3b,
Qki, Qser1, R3hdm1, Rab11a, Rab1b, Rab22a, Rab27b, Rab2a, Rab33b, Rab39b, Rab3b, Rab9, Rabep1, Rabgap1, Rac1, Rad51d, Rai2, Ralgps1, Ralgps2, Rap2a, Rap2c, Rapgef5, Raph1, Rapsn, Rasal2,
Rasd1, Rasgef1c, Rasgrp3, Rasl10b, Rassf7, Rbbp4, Rbm33, Rbm5, Rbms1, Rbms3, Rbmxl1, Rcbtb1, Rcn3, Rcor1, Rcsd1, Reps2, Rest, Rflnb, Rftn2, Rfwd3, Rfx5, Rgs2, Rgs6, Rgs7bp, Rhbdd1,
Rhoq, Ric1, Rimbp2, Rims1, Ripk1, Rnase11, Rnd3, Rnf138, Rnf144b, Rnf168, Rnf180, Rock1, Rorb, Rpp30, Rps6ka6, Rps6kb1, Rps6kl1, Rrp1b, Rtl8b, Rubcn, Rundc3a, Rxrg, S1pr2, Sack1a, Sack1c,
Samd12, Samd4b, Samhd1, Sar1a, Sat1, Sbf1, Scai, Scara3, Cd36, Scarf1, Scd1, Scn2a, Scube3, Sdk1, Sec13, Sec14l3, Sec22a, Sec63, Sel1l, Sema3g, Septin3, Septin5, Serpinb5, Sertad2, Sgcd,
Sgk3, Sgsm2, Sh3d19, Sh3tc2, Shank2, Shc3, She, Shisa3, Shisa5, Shisa6, Shisa9, SIAH1, Sike1, Sim2, Slain2, Slamf8, Slc10a1, Slc10a7, Slc12a3, Slc13a2, Slc16a10, Slc17a9, Slc24a1, Slc25a13, Slc25a23,
Slc26a3, Slc26a4, Slc2a12, Slc30a4, Slc30a8, Slc35b4, Slc38a1, Slc39a10, Slc39a9, Slc41a3, Slc44a5, Slc48a1, Slc4a10, Slc4a2, Slc4a4, Slc52a3, Slc5a9, Slc66a1, Slc7a11, Slc8a1, Slc9b1, Slco2a1, Slco4c1, Slitrk1, Slk,
Smad2, Smad4, Smad5, Smad6, Smg1, Smg6, Smim14, SMIM21, Smndc1, Smpd3, Smpx, SMR3B, Smug1, Smurf1, Snai3, Snap25, Snrpa1, Sntb1, Snx18, Snx27, Socs2, Socs3, Socs4, Socs5, Socs6,
Sorcs1, Sorl1, Sox1, Sp6, Spag9, Spart, Spata13, Spats2, Spdef, Sphkap, Spidr, Spire1, Spns2, Spock3, Spry4, Spryd7, Spsb1, Sptbn2, Srd5a3, Srgap1, Srgap2, Srsf10, Srsf6, Ss18l1, Sstr5,
St6galnac2, St8sia1, Stambp, Stard7, Stard9, Stip1, Stk17b, Stk26, Stkld1, Stmn3, Strbp, Strn, Stx16, Stx1b, Stxbp4, Sufu, Sun2, Sv2b, Svop, Swsap1, Syne1, Syngr1, Syt2, Tacr1, Tacr3,
Taf6, Tafa1, Tal1, Tanc2, Tars3, Tasor2, Tasp1, Tbc1d30, Tbc1d5, Tbx19, Tcerg1, Tcf24, Tead1, Telo2, Tenm1, Tent4b, Tesk2, Tet2, Tfap2b, Tfb1m, Tfcp2l1, Tgif2, Thap12, Thbs1, Themis,
Thsd4, Thumpd3, Tia1, Tial1, Ticrr, Timp4, Tlcd3b, Tlcd4, Tll1, Tmcc3, Tmed3, Tmed5, Tmem134, Tmem135, Tmem184a, Tmem184b, Tmem185a, Tmem242, Tmem252, Tmem26, Tmem268, Tmem44, Tmem52b, Tmem64, Tmem79,
Tmprss2, Tmtc4, Tmx3, Tnfaip3, Tnfrsf19, Tnfrsf1a, Tnfrsf21, Tnks2, Tnpo1, Tnrc6b, Tnrc6c, Tob2, Top3b, Tor1aip2, Tor1b, Tpd52l1, Tpd52l2, TPD52L3, Tpgs2, Tpmt, Tpr, Tpst1, Tra2a, Trarg1, Trdmt1,
Trim36, Trim39, Trim44, Trim67, Trim9, Trp53inp2, Trpm8, Trpv1, Tsc22d2, Tslp, Tspan9, Tspyl5, Tsr3, Ttbk1, Ttk, Ttc23l, Ttyh1, Tubb1, Tuft1, Tusc1, Tusc2, Twf1, Uap1l1, Ubald1, Ubash3b,
Ube2d4, Ube2h, Ube2i, Ube3d, Ubox5, Ubtf, Uck2, Ufc1, Ufl1, Umodl1, Unc13b, Unc13c, Uprt, Uqcrb, Urb1, Usp13, Usp31, Usp36, Usp4, Usp45, Usp9y, Utp25, Utrn, Uty, Vangl1,
Vash2, Vav3, Vdr, Vgll2, Vgll3, Vnn1, Vps13a, Vps13b, Vps13d, Vps4a, Vsig4, Vsnl1, Washc4, Wbp2nl, Wdr20, Wdr45, Wfikkn2, Wiz, Wnk1, Wnt5a, Wnt8b, Xkr4, Xpo4, Xpr1, Yaf2,
Yipf5, Yod1, Zbtb24, Zbtb34, Zbtb42, Zbtb44, Zc2hc1a, Zc3h13, Zcchc7, Zdhhc15, Zdhhc2, Zdhhc21, Zdhhc3, Zfp207, Zfp24, Zfp319, Zfp36l1, Zfp410, Zfp445, Zfp46, Zfp618, Zfp639, Zfp661, Zfp740, Zfp90,
Zfp91, Zfr2, Zfx, ZFY, Zkscan2, Zmat3, Zmym4, ZNF154, ZNF197, ZNF275, ZNF362, ZNF483, ZNF780A, ZNF781, Zxdc
